Organism: Homo sapiens
Source: Probes & Drugs

Targets (7):
- STK10 (serine/threonine kinase 10): inhibitor; biochemical pActivity 5.76
- PLK3 (polo like kinase 3): cellular pActivity 6.26
- NUAK2 (NUAK family kinase 2): inhibitor; biochemical pActivity 6.39
- MAP3K1 (mitogen-activated protein kinase kinase kinase 1): inhibitor; biochemical pActivity 5.91
- PLK1 (polo like kinase 1): inhibitor; biochemical pActivity 7.17; cellular pActivity 8.15
- BMP2K (BMP2 inducible kinase): inhibitor; biochemical pActivity 5.72
- MAP4K5 (mitogen-activated protein kinase kinase kinase kinase 5): inhibitor; biochemical pActivity 6.69

Compound: GSK326090A
